GO term: piRNA-mediated gene silencing by mRNA destabilization
Species: Rattus norvegicus
Database: Gene Ontology annotations
Description: A cytoplasmic post-transcriptional gene silencing pathway in which piRNAs direct the cleavage of target mRNAs. The target mRNA, often transcribed from a transposable element, is destabilized by the activity of a PIWI class endonuclease within the piRNA-induced silencing complex. This may also be accompanied by mRNA deadenylation and decapping.
Identifier: GO:0140991
Parent terms: is a regulatory ncRNA-mediated post-transcriptional gene silencing; is a mRNA destabilization
Aspect: biological process
Evidence codes: IEA electronic annotation; ISO sequence orthology

Genes annotated directly (5):
- Gtsf1 (gametocyte specific factor 1): involved in, IEA; ISO
- Cnot7 (CCR4-NOT transcription complex, subunit 7): involved in, ISO
- Piwil1 (piwi-like RNA-mediated gene silencing 1): involved in, IEA; ISO
- Piwil2 (piwi-like RNA-mediated gene silencing 2): involved in, ISO
- Piwil4 (piwi-like RNA-mediated gene silencing 4): involved in, ISO
